Organism: Mus musculus
Source: Gene Ontology annotations
Aspect: biological process
Evidence codes: IBA biological aspect of ancestor

Genes annotated directly (3):
- Cdc25a (cell division cycle 25A): involved in, IBA
- Cdc25c (cell division cycle 25C): involved in, IBA
- Cdc25b (cell division cycle 25B): involved in, IBA

GO term: positive regulation of G2/MI transition of meiotic cell cycle
Any signaling pathway that activates or increases the activity of a cell cycle cyclin-dependent protein kinase to modulate the switch from G2 phase to MI phase of the meiotic cell cycle.
Identifier: GO:0110032
Parent terms: is a regulation of G2/MI transition of meiotic cell cycle; is a positive regulation of meiotic cell cycle phase transition; is a positive regulation of cell cycle G2/M phase transition
Regulates: positively regulates G2/MI transition of meiotic cell cycle
